DEFB126 (Homo sapiens): relations recorded in curated interaction databases

DEFB126 interacts with GJA1 (BioGRID) [PMID 35391932]; MAPT (IntAct) [PMID 35063084]; TRIM6 (BioGRID) [PMID 31992359].